Organism: Homo sapiens
Source: Harmonizome dataset DGIdb Drug Targets 2026
Set type: drug
Association: protein-drug associations by data aggregation and curation
Measurement: association by data aggregation

Genes (9):
HTR5A, HTR3A, SLC6A4, HTR7, HTR1B, HTR6, HTR1A, CYP2D6, HTR2A

Gene set: VORTIOXETINE HYDROBROMIDE
Link: https://dgidb.org/results?searchType=drug&searchTerms=VORTIOXETINE HYDROBROMIDE
